PMC7339186-JCMM-24-7675-s001.docx-1-Supporting Table 2 Antigen MFI Values Of Blast Cells In FLT3-ITD AML Patients Compared With A FLT3-ITD Negative Control Group FLT3
Homo sapiens, Enrichr library Rummagene kinases

Study: PMC7339186
Set type: gene sets mined from supplementary tables of open-access papers
Resource: https://rummagene.com/

Genes (14):
- ANPEP (alanyl aminopeptidase, membrane)
- CD14 (CD14 molecule)
- CD33 (CD33 molecule)
- CD34 (CD34 molecule)
- CD4 (CD4 molecule)
- CD7 (CD7 molecule)
- CD9 (CD9 molecule)
- FCGR1A (Fc gamma receptor Ia)
- FCGR1BP (Fc gamma receptor Ib, pseudogene)
- IL3RA (interleukin 3 receptor subunit alpha)
- KIT (KIT proto-oncogene, receptor tyrosine kinase)
- NCAM1 (neural cell adhesion molecule 1)
- SIGLEC6 (sialic acid binding Ig like lectin 6)
- TFRC (transferrin receptor)
